regulation of NK T cell differentiation (GO:0051136)
Homo sapiens, miEAA, GO Annotations indirect mature

microRNAs (25):
- hsa-miR-125a-5p
- hsa-miR-938
- hsa-miR-30d-5p
- hsa-miR-320c
- hsa-miR-874-3p
- hsa-miR-30e-5p
- hsa-miR-222-3p
- hsa-miR-30b-5p
- hsa-miR-125a-3p
- hsa-miR-374a-5p
- hsa-miR-140-5p
- hsa-miR-30a-5p
- hsa-let-7f-5p
- hsa-miR-129-5p
- hsa-miR-101-3p
- hsa-miR-30c-5p
- hsa-miR-6886-3p
- hsa-let-7a-5p
- hsa-miR-9-5p
- hsa-miR-3157-3p
- hsa-miR-127-3p
- hsa-miR-877-3p
- hsa-let-7b-5p
- hsa-miR-223-3p
- hsa-miR-125b-5p
